GO term: porphyrin-containing compound metabolic process
Species: Gallus gallus
Database: Gene Ontology annotations
Description: The chemical reactions and pathways involving any member of a large group of derivatives or analogs of porphyrin. Porphyrins consists of a ring of four pyrrole nuclei linked each to the next at their alpha positions through a methine group.
Identifier: GO:0006778
Parent terms: is a tetrapyrrole metabolic process
Child terms with annotated genes: porphyrin-containing compound biosynthetic process (15); porphyrin-containing compound catabolic process (4); heme metabolic process (17); uroporphyrinogen III metabolic process (1)
Aspect: biological process
Evidence codes: IEA electronic annotation

Genes annotated directly (3):
- ABCB6 (ATP binding cassette subfamily B member 6): involved in, IEA
- ALAS1 (5'-aminolevulinate synthase 1): involved in, IEA
- UROD (uroporphyrinogen decarboxylase): involved in, IEA

Further genes annotated to more specific terms (15):
- HMBS (hydroxymethylbilane synthase)
- CPOX (coproporphyrinogen oxidase)
- COX10 (COX10, heme A:farnesyltransferase cytochrome c oxidase assembly factor)
- BLVRA (biliverdin reductase A)
- TATDN3 (TatD DNase domain containing 3)
- ABCB10 (ATP binding cassette subfamily B member 10)
- COX15 (COX15, cytochrome c oxidase assembly homolog)
- UROS (uroporphyrinogen III synthase)
- RSAD1 (radical S-adenosyl methionine domain containing 1)
- PPOX (protoporphyrinogen oxidase)
- A0A8V0YWF9
- HMOX1 (heme oxygenase 1)
- HMOX2 (heme oxygenase 2)
- FECH (ferrochelatase)
- PGRMC1 (progesterone receptor membrane component 1)
